Organism: Homo sapiens
Source: miEAA, miRTarBase mature

microRNAs (1):
hsa-miR-193b-3p

microRNA set: EPPK1
